Organism: Xenopus tropicalis
Source: Gene Ontology annotations
Aspect: biological process
Evidence codes: ISS sequence or structural similarity

Genes annotated directly (1):
- sox9 (SRY-box 9): acts upstream of or within, ISS

Further genes annotated to more specific terms (1):
- etfbkmt (electron transfer flavoprotein subunit beta lysine methyltransferase)

GO term: negative regulation of fatty acid oxidation
Any process that stops, prevents, or reduces the frequency, rate or extent of fatty acid oxidation.
Identifier: GO:0046322
Synonyms: down regulation of fatty acid oxidation; down-regulation of fatty acid oxidation; downregulation of fatty acid oxidation
Parent terms: is a negative regulation of fatty acid metabolic process; is a regulation of fatty acid oxidation
Regulates: negatively regulates fatty acid oxidation
Child terms with annotated genes: negative regulation of fatty acid beta-oxidation (1)
